Organism: Homo sapiens
Source: PanglaoDB
Organ: Brain
Germ layer: Ectoderm

Canonical markers (8):
DBH, DDC, SLC18A2, SLC18A3, SLC39A11, SLC6A2, SLC9B2, TH

Cell type: Noradrenergic neurons
